positive regulation of glial cell migration
Rattus norvegicus, Gene Ontology annotations

Any process that activates or increases the frequency, rate or extent of glial cell migration.

Identifier: GO:1903977
Synonyms: positive regulation of glia cell migration; up regulation of glia cell migration; up regulation of glial cell migration; up-regulation of glia cell migration; up-regulation of glial cell migration; upregulation of glia cell migration
Parent terms: is a positive regulation of cell migration; is a regulation of glial cell migration
Regulates: positively regulates glial cell migration
Child terms with annotated genes: positive regulation of Schwann cell migration (9); positive regulation of microglial cell migration (6); positive regulation of astrocyte chemotaxis (1)
Aspect: biological process
Evidence codes: IEA electronic annotation; ISO sequence orthology

Genes annotated directly (1):
- Crkl (CRK like proto-oncogene, adaptor protein): involved in, IEA; ISO

Further genes annotated to more specific terms (16):
Trem2, Ptprz1, Csf1, Cx3cl1, Mir222, Fgf9, Fubp1, Ccr2, Cx3cr1, P2rx4, Tiam1, Mir221, Ntm, Grin1, P2ry12, Lrp1
